Organism: Bos taurus
Source: Gene Ontology annotations
Aspect: biological process
Evidence codes: IEA electronic annotation

Genes annotated directly (1):
- CCR7 (C-C motif chemokine receptor 7): involved in, IEA

GO term: chemokine (C-C motif) ligand 19 signaling pathway
The series of molecular signals initiated by the binding of the C-C chemokine CCL19 to its receptor on the surface of a target cell, and ending with the regulation of a downstream cellular process, e.g. transcription.
Identifier: GO:0038115
Synonyms: CCL19-mediated signaling pathway; chemokine (C-C motif) ligand 19 signalling pathway
Parent terms: is a chemokine-mediated signaling pathway
